PMC9538974-JCB 202111137 TableS3.xlsx-AD16 EX527 Up Genes GO BP-Unnamed 40
Homo sapiens, Enrichr library Rummagene signatures

Study: PMC9538974
Set type: gene sets mined from supplementary tables of open-access papers
Resource: https://rummagene.com/

Labelled up (18):
EPHA2 LRRC32 IRS2 SETX INHBA HCN2 SDCBP FKBP4 BMPER MYO1C SLC27A1 ATP1A1 DAB2 NOTCH2 SREBF1 ABL2 INHBB BMP6
